Organism: Homo sapiens
Source: miEAA, miRBase Seed family mature

microRNAs (1):
hsa-miR-1289

microRNA set: GGAGUCC
